Organism: Gallus gallus
Source: Gene Ontology annotations
Aspect: biological process
Evidence codes: IBA biological aspect of ancestor; IEA electronic annotation

Genes annotated directly (3):
- NAPB (NSF attachment protein beta): involved in, IBA; IEA
- OSBPL2 (oxysterol binding protein like 2): involved in, IEA
- STX1A (syntaxin 1A): involved in, IEA

GO term: regulation of synaptic vesicle priming
Any process that modulates the frequency, rate or extent of synaptic vesicle priming. Synaptic vesicle priming is the formation of SNARE-containing complexes, bringing synaptic vesicle membrane and plasma membranes into close proximity and thereby facilitating membrane fusion.
Identifier: GO:0010807
Parent terms: is a regulation of protein-containing complex assembly
Regulates: regulates synaptic vesicle priming
